GO term: intracellular amino acid homeostasis
Species: Bos taurus
Database: Gene Ontology annotations
Description: A homeostatic process involved in the maintenance of a steady state level of amino acids within a cell.
Identifier: GO:0080144
Synonyms: cellular amino acid homeostasis
Parent terms: is a intracellular chemical homeostasis
Child terms with annotated genes: intracellular glutamate homeostasis (1)
Aspect: biological process
Evidence codes: IBA biological aspect of ancestor; IEA electronic annotation

Genes annotated directly (2):
- SLC66A1 (solute carrier family 66 member 1): involved in, IBA; IEA
- TMEM44 (transmembrane protein 44): involved in, IBA

Further genes annotated to more specific terms (1):
NAGS
